Organism: Caenorhabditis elegans
Source: WormBase development annotations

Genes expressed at this stage (152):
- epi-1: WBPaper00006014
- sta-1: WBPaper00028315
- snx-1: WBPaper00035888
- unc-130: WBPaper00004379
- vab-3: WBPaper00031561
- ceh-17: WBPaper00004283
- vab-2: WBPaper00003843
- pyr-1: WBPaper00031153
- tlp-1: WBPaper00005188
- lgg-2: WBPaper00036347
- hmr-1: WBPaper00049309
- mnp-1: WBPaper00050854
- rtfo-1: WBPaper00045133
- mab-5: WBPaper00001639
- ceh-13: WBPaper00005094
- unc-62: WBPaper00005629
- ifb-1: WBPaper00006428
- dlg-1: WBPaper00051293
- lam-3 (Laminin subunit alpha lam-3): WBPaper00006014
- lsy-2 (Zinc finger protein lsy-2): WBPaper00027031
- cdc-42: WBPaper00059357
- lpr-3: WBPaper00052963
- ahr-1: WBPaper00013450
- rncs-1: WBPaper00032126
- nos-2: WBPaper00003762
- cec-1: WBPaper00002566
- dsh-2: WBPaper00026633
- slr-2: WBPaper00031832
- pen-2: WBPaper00005374
- vem-1 (Protein vem-1): WBPaper00024484
- his-60: WBPaper00005281
- fmi-1: WBPaper00037648
- unc-120: WBPaper00028867
- set-13: WBPaper00064543
- srp-2 (Serpin domain-containing protein): WBPaper00006476
- let-23: WBPaper00039902
- nop-1: WBPaper00005281
- efn-4: WBPaper00005631
- let-805: WBPaper00003643
- ceh-14: WBPaper00042307
- odc-1: WBPaper00024333
- fli-1: WBPaper00030927
- swsn-2.2: WBPaper00042069
- hrpr-1: WBPaper00024309
- phf-5: WBPaper00005466
- pbrm-1: WBPaper00040473
- pxn-2: WBPaper00037647
- coh-1: WBPaper00005937
- flh-2: WBPaper00032187
- sli-1: WBPaper00041856
- dna-2: WBPaper00005745
- plr-1: WBPaper00046126
- gstk-1: WBPaper00035091
- arf-6: WBPaper00024631
- such-1: WBPaper00037671
- smo-1: WBPaper00024467
- cam-1: WBPaper00003653
- div-1: WBPaper00054520
- elt-6: WBPaper00004833
- smd-1: WBPaper00024333
- daao-1: WBPaper00040844
- ari-1.1: WBPaper00027075
- csb-1: WBPaper00005346
- fax-1: WBPaper00003941
- skr-1: WBPaper00005128
- mec-8: WBPaper00005568
- smp-1: WBPaper00005258
- metl-13: WBPaper00024333
- lev-11: WBPaper00004944; WBPaper00005168
- mir-55: WBPaper00032927
- zag-1: WBPaper00006104
- pam-1: WBPaper00006165
- ulp-2: WBPaper00048594
- unc-60: WBPaper00005168
- cdh-4 (Cadherin-4): WBPaper00031584
- unc-73: WBPaper00003027
- pag-3: WBPaper00005229
- arf-5 (ADP-ribosylation factor): WBPaper00024631
- tbc-2 (PH domain-containing protein): WBPaper00034674
- cep-1: WBPaper00004919
- ina-1: WBPaper00002850
- eff-1: WBPaper00005122
- mbk-1 (Dual specificity tyrosine-phosphorylation-regulated kinase mbk-1): WBPaper00005756
- ceh-2: WBPaper00005973
- skn-1: WBPaper00006024
- emb-9: WBPaper00002813
- ham-3: WBPaper00042069
- xnp-1: WBPaper00024322
- spv-1: WBPaper00048842
- sel-10: WBPaper00033469
- egl-18 (Putative transcription factor egl-18): WBPaper00004833
- tbx-2: WBPaper00027631; WBPaper00028546
- kal-1: WBPaper00005138; WBPaper00005236
- cye-1: WBPaper00005708
- unc-75: WBPaper00006029
- cic-1: WBPaper00042082
- ham-1: WBPaper00002607
- pha-1: WBPaper00024215
- ceh-32: WBPaper00004825
- cnp-3 (Calcineurin-interacting protein 3): WBPaper00031862
- unc-84: WBPaper00005172
- mab-21: WBPaper00004801
- tol-1: WBPaper00004692
- nos-1: WBPaper00003762
- flh-1: WBPaper00032187
- dhp-2: WBPaper00004552
- mir-54: WBPaper00032927
- ect-2: WBPaper00049309
- lin-12: WBPaper00039902
- hrg-1 (Heme transporter hrg-1): WBPaper00037674
- gon-14: WBPaper00026963
- agr-1: WBPaper00030960
- let-765: WBPaper00036029
- nrde-3 (Nuclear RNAi defective-3 protein): WBPaper00067134
- ret-1: WBPaper00005282
- sup-35: WBPaper00033464
- nlp-11: WBPaper00004975
- glo-1: WBPaper00035290
- xol-1 (XO lethal protein 1): WBPaper00002107
- hda-1: WBPaper00043890
- hrg-3: WBPaper00038456
- pat-4: WBPaper00005261
- unc-44: WBPaper00050654
- ing-3: WBPaper00032356
- pes-7: WBPaper00059357
- lnp-1: WBPaper00031526
- hil-1: WBPaper00005366
- ptp-3: WBPaper00005259
- lin-3: WBPaper00039902
- arf-1: WBPaper00024631
- nhr-25: WBPaper00024419
- lim-6 (LIM/homeobox protein lim-6): WBPaper00003509
- ddr-2: WBPaper00041722
- mir-56: WBPaper00032927
- hmp-1: WBPaper00049309
- ceh-16: WBPaper00024903
- his-71 (Histone H3.3 type 1): WBPaper00054191
- ceh-43: WBPaper00004947
- swan-1: WBPaper00028497
- cdk-8: WBPaper00042082
- lin-11: WBPaper00004906; WBPaper00050810
- gfi-3: WBPaper00037671
- adr-1: WBPaper00005596
- let-526: WBPaper00040473
- tra-4: WBPaper00028554
- unc-108: WBPaper00031498
- ced-10: WBPaper00029000
- vab-15: WBPaper00004685
- pgrn-1: WBPaper00038205
- cki-2: WBPaper00006027
- sup-26: WBPaper00037660
- pst-2: WBPaper00035477

Genes expressed at this stage: WBPaper00001497 (4):
hsp-16.1 hsp-16.2 hsp-16.41 hsp-16.48

Genes expressed at this stage: WBPaper00029055 (5):
- ceh-51 (Homeobox protein ceh-51)
- dxbp-1 (DNA/RNA-binding protein Kin17 WH-like domain-containing protein)
- fkh-3 (Forkhead box protein fkh-3)
- lsy-27 (Zinc finger protein lsy-27)
- zip-7 (BZIP domain-containing protein)

Further genes annotated to more specific terms (61):
- pros-1 (Homeobox protein prospero homolog 1)
- die-1 (C2H2-type domain-containing protein)
- pgp-3 (Multidrug resistance protein pgp-3)
- B0310.2 (C2H2-type domain-containing protein;Putative zinc finger protein B0310.2)
- F21D5.9 (C2H2-type domain-containing protein)
- myrf-2 (Myelin regulatory factor homolog 2, N-terminal)
- sdz-28 (BTB domain-containing protein)
- egl-27 (Egg-laying defective protein 27;GATA-type domain-containing protein)
- rbm-26 (C3H1-type domain-containing protein;RRM domain-containing protein)
- ceh-36 (Homeobox protein ceh-36)
- tps-2 (Alpha,alpha-trehalose-phosphate synthase;Trehalose-6-phosphate phosphatase C-terminal domain-containing protein)
- C50F7.5 (Basic proline-rich protein)
- pal-1 (Homeobox protein pal-1)
- eef-1A.1 (Elongation factor 1-alpha)
- rad-54.L2 (Helicase ARIP4;Helicase ATP-binding domain-containing protein)
- ttx-3 (LIM/homeobox protein ttx-3)
- attf-4 (AT hook-containing protein attf-4)
- alr-1 (Homeobox ARX homolog alr-1)
- cnd-1 (Neurogenic differentiation factor 1)
- glp-1 (glp-1/Notch intracellular domain)
- moe-3 (CCCH-type zinc finger protein moe-3)
- nhr-49 (NR LBD domain-containing protein;Nuclear hormone receptor family member nhr-49)
- vab-7 (Homeobox protein vab-7)
- F16B12.6 (DUF7747 domain-containing protein)
- mnm-2 (Zinc finger protein mnm-2)
- ama-1 (DNA-directed RNA polymerase II subunit RPB1)
- tbx-11 (Putative T-box protein 11)
- nhr-23 (Nuclear hormone receptor family member nhr-23)
- ges-1 (Gut esterase 1)
- ceh-21 (Homeobox protein ceh-21)
- nhr-68 (NR LBD domain-containing protein;Nuclear hormone receptor family member nhr-68)
- elt-1 (GATA-type domain-containing protein;Transcription factor elt-1)
- ceh-41 (Homeobox domain-containing protein)
- zip-8 (bZIP transcription factor 8)
- ceh-6 (Homeobox protein ceh-6)
- saeg-2 (Suppressor of activated egl-4 protein 2)
- dhhc-10 (Palmitoyltransferase)
- lin-39 (Homeobox protein lin-39)
- sma-9 (Transcription factor sma-9)
- swsn-7 (ARID domain-containing protein;SWI/SNF chromatin remodeling complex subunit swsn-7)
- nhr-69 (Nuclear hormone receptor family member nhr-69)
- lin-26 (Transcription factor lin-26)
- mir-57 (ncRNA)
- gadr-1 (pseudo)
- madf-10 (MADF domain-containing protein)
- nfyb-1 (Nuclear transcription factor Y subunit nfyb-1)
- eor-1 (C2H2-type domain-containing protein;Zinc finger protein)
- egl-5 (Homeobox protein egl-5)
- dsl-1 (Delta-like protein dsl-1)
- fkh-4 (Forkhead box protein fkh-4)
- dpy-31 (Zinc metalloproteinase dpy-31)
- T22C8.3 (C2H2-type domain-containing protein)
- tbx-9 (T-box transcription factor tbx-9)
- R144.3 (C2H2-type domain-containing protein)
- lin-32 (Protein lin-32)
- tbx-8 (T-box transcription factor tbx-8)
- C25D7.10 (TPT domain-containing protein)
- nhr-171 (Nuclear receptor domain-containing protein)
- sup-37 (C2H2-type domain-containing protein)
- pha-4 (Defective pharyngeal development protein 4)
- cdc-5L (Cell division cycle 5-like protein)

Life stage: enclosing embryo Ce
290-350min after first cleavage at 20 Centigrade. Proliferate from 421 cells to 560 cells. The stage when embryo just finished gastulation and is enclosing.
Identifier: WBls:0000013
Parent terms: is a occurrent; is a C. elegans life stage occurring during enclosing embryo; part of late cleavage stage embryo Ce
Child terms with annotated genes: 291 min post first-cleavage Ce (72); 292 min post first-cleavage Ce (72); 293 min post first-cleavage Ce (72); 294 min post first-cleavage Ce (72); 295 min post first-cleavage Ce (72); 296 min post first-cleavage Ce (72); 297 min post first-cleavage Ce (72); 298 min post first-cleavage Ce (72); 299 min post first-cleavage Ce (72); 300 min post first-cleavage Ce (72); 301 min post first-cleavage Ce (72); 302 min post first-cleavage Ce (72); 303 min post first-cleavage Ce (72); 304 min post first-cleavage Ce (72); 305 min post first-cleavage Ce (72); 306 min post first-cleavage Ce (72); 307 min post first-cleavage Ce (72); 308 min post first-cleavage Ce (72); 309 min post first-cleavage Ce (72); 310 min post first-cleavage Ce (72); 311 min post first-cleavage Ce (71); 312 min post first-cleavage Ce (71); 313 min post first-cleavage Ce (71); 314 min post first-cleavage Ce (71); 315 min post first-cleavage Ce (71); 316 min post first-cleavage Ce (71); 317 min post first-cleavage Ce (71); 318 min post first-cleavage Ce (71); 319 min post first-cleavage Ce (71); 320 min post first-cleavage Ce (71); 321 min post first-cleavage Ce (70); 322 min post first-cleavage Ce (70); 323 min post first-cleavage Ce (70); 324 min post first-cleavage Ce (70); 325 min post first-cleavage Ce (70); 326 min post first-cleavage Ce (66); 327 min post first-cleavage Ce (66); 328 min post first-cleavage Ce (66); 329 min post first-cleavage Ce (66); 330 min post first-cleavage Ce (66); 331 min post first-cleavage Ce (57); 332 min post first-cleavage Ce (57); 333 min post first-cleavage Ce (57); 334 min post first-cleavage Ce (57); 335 min post first-cleavage Ce (57); 336 min post first-cleavage Ce (57); 337 min post first-cleavage Ce (57); 338 min post first-cleavage Ce (57); 339 min post first-cleavage Ce (57); 340 min post first-cleavage Ce (57); 341 min post first-cleavage Ce (57); 342 min post first-cleavage Ce (57); 343 min post first-cleavage Ce (57); 344 min post first-cleavage Ce (57); 345 min post first-cleavage Ce (57); 346 min post first-cleavage Ce (57); 347 min post first-cleavage Ce (57); 348 min post first-cleavage Ce (57); 349 min post first-cleavage Ce (57); 350 min post first-cleavage Ce (57)
